Gene group: Glycosylphosphatidylinositol ethanolamine-phosphate transferase ii complex (GPI-ET-II)
Species: Drosophila melanogaster
Database: FlyBase gene groups
Identifier: FBgg0000613
Parent terms: subgroup of Phosphatidylinositol glycan anchor biosynthesis complexes (PIG-CPX)

Members (2):
- PIG-G (Phosphatidylinositol glycan anchor biosynthesis class G)
- PIG-F (Phosphatidylinositol glycan anchor biosynthesis class F)
